Siniperca chuatsi: curated Gene Ontology annotations
Source: UniProt-GOA
Evidence codes: ISS sequence or structural similarity

RNA splicing (biological process, GO:0008380)
- ncbp2 (Nuclear cap-binding protein subunit 2): involved in, ISS

mRNA cis splicing, via spliceosome (biological process, GO:0045292)
- ncbp2: involved in, ISS

positive regulation of RNA export from nucleus (biological process, GO:0046833)
- ncbp2: involved in, ISS

snRNA export from nucleus (biological process, GO:0006408)
- ncbp2: involved in, ISS

RNA 7-methylguanosine cap binding (molecular function, GO:0000340)
- ncbp2: enables, ISS

mRNA binding (molecular function, GO:0003729)
- ncbp2: enables, ISS

snRNA binding (molecular function, GO:0017069)
- ncbp2: enables, ISS

superoxide-generating NAD(P)H oxidase activity (molecular function, GO:0016175)
- gp91phox (NADPH oxidase 2): enables, ISS

cytoplasm (cellular component, GO:0005737)
- ncbp2: located in, ISS

nucleus (cellular component, GO:0005634)
- ncbp2: located in, ISS
